Organism: Drosophila melanogaster
Source: FlyBase phenotype annotations (phenotypic class, or the anatomical structure affected)

Genes whose perturbation gives this phenotype (41):
- drl (derailed): drl<2> PMID:9858681; drl<2> PMID:9767102; drl<P3.765> PMID:9767102; 3 more
- dsh (dishevelled): dsh<1> PMID:26180192; dsh<1> (adult stage) PMID:26801180
- Wnt5 (Wnt oncogene analog 5): Wnt5<400> PMID:25981040
- Lar (Leukocyte-antigen-related-like): Lar<451> (somatic clone) PMID:18356078; Lar<5.5> (somatic clone) PMID:18356078
- Cdc42 (Cell division cycle 42): Cdc42<2> (adult stage) PMID:26801180
- DAAM (Dishevelled Associated Activator of Morphogenesis): DAAM<Ex4> (adult stage) PMID:26801180; DAAM<Ex1> (adult stage) PMID:26801180; DAAM<Ex4> PMID:26180192; 1 more
- eas (easily shocked): eas<2> PMID:15766757; eas<alaP> PMID:15766757; eas<alaP> PMID:10623899; 3 more
- ssh (slingshot): ssh<1-63> PMID:25411210
- plum (plum): plum<Δ1> PMID:31611773; plum<V11X> PMID:31611773; plum<Δ1> (cell non-autonomous, somatic clone) PMID:31611773
- Mgat1 (Mannosyl (alpha-1,3-)-glycoprotein beta-1,2-N-acetylglucosaminyltransferase): Mgat1<1> PMID:16522637
- CG32572 (uncharacterized protein): CG32572<BG01683> PMID:19519879
- Graf (GTPase regulator associated with FAK): Graf<1> (somatic clone) PMID:33892766; Graf<1> PMID:33892766
- sgl (sugarless): sgl<BG01214> PMID:19519879
- EcR (Ecdysone receptor): EcR<GAL4::LBD.hs> PMID:23160410; EcR<A.hs> PMID:23160410
- fmb (fused mushroom bodies): fmb<1> PMID:8790424
- Tao (Tao): Tao<EP1455> PMID:21248138
- tap (target of Poxn): tap<Gal4> (P-stage) PMID:27385016; tap<Gal4> (adult stage) PMID:27385016; tap<Gal4> (adult stage, somatic clone) PMID:27385016
- fne (found in neurons): fne<KOZ13> PMID:22741816; fne<KOZ39> PMID:22741816; fne<KOZ22> PMID:22741816; 5 more
- cib (ciboulot): cib<hs.PB> PMID:11030623
- dac (dachshund): dac<3> (somatic clone) PMID:10821764; dac<3> PMID:15818552
- cas (castor): cas<290> (cell non-autonomous, somatic clone) PMID:11335107
- sick (sickie): Nav<Δ> (somatic clone) PMID:25411210; Nav<Δ> PMID:25411210
- ecd (ecdysoneless): ecd<1> (heat sensitive) PMID:23160410
- usp (ultraspiracle): usp<GAL4::LBD.hs> PMID:23160410
- kis (kismet): kis<LM27> (adult stage, somatic clone) PMID:20716578
- inc (insomniac): inc<mw> PMID:23055946; inc<f00285> PMID:23055946
- CG3638 (uncharacterized protein): Motor<BG00376> PMID:19519879
- Fmr1 (Fragile X messenger ribonucleoprotein 1): Fmr1<3> (pharate adult stage) PMID:21333716; Fmr1<Δ113M> (adult stage) PMID:28793261; Fmr1<Δ50M> (adult stage) PMID:28793261; 10 more
- Ten-a (Tenascin accessory): Ten-a<cbd-KS96> PMID:4020527
- Nab2 (Nuclear polyadenosine RNA-binding 2): Nab2<ex3> (adult stage) PMID:28793261; Nab2<ex3> (somatic clone) PMID:25980665; Nab2<ex3> PMID:25980665; 2 more
- Git (G protein-coupled receptor kinase interacting ArfGAP): Git<ex21C> PMID:25792865
- fdl (fused lobes): fdl<P> PMID:10623899
- Ube3a (Ubiquitin protein ligase E3A): Ube3a<unspecified> PMID:25935478
- Ptpmeg (Protein tyrosine phosphatase Meg): Ptpmeg<1> PMID:17138662
- bwa (brain washing): bwa<P> PMID:10623899; bwa<E37> PMID:10623899
- bun (bunched): bun<G12937> PMID:19328837; bun<M15> PMID:19328837; bun<G12085> PMID:19328837
- twf (twinfilin): twf<102> PMID:20410372; twf<110> PMID:20410372; twf<EP3701> PMID:20410372
- Dscam1 (Down syndrome cell adhesion molecule 1): Dscam1<18> (somatic clone) PMID:11856530; Dscam1<18> (cell non-autonomous, somatic clone) PMID:11856530
- sle (slender lobes): sle<057> PMID:15848394
- retn (retained): retn<RO44> PMID:15576402
- tum (tumbleweed): tum<347> PMID:15738386

Phenotype: adult mushroom body beta-lobe
Subregion of the adult mushroom body medial lobe (Ito et al., 2014). It is composed of the medial branches of alpha/beta Kenyon cells (Ito et al., 2014).
Identifier: FBbt:00110658
Synonyms: adult beta-lobe; beta L; beta-lobe of adult mushroom body
Parent terms: is a synaptic neuropil subdomain; is a mushroom body neuropil subdivision; part of medial lobe of adult mushroom body
